# Ahr (aryl-hydrocarbon receptor)

Organism: Mus musculus
Source: TFLink, small-scale evidence

Targets (22):
- Cyp1a2 (cytochrome P450, family 1, subfamily a, polypeptide 2): inferred by curator [TRRUST]; PMID 22442665, 29087512
- Cyp1b1 (cytochrome P450, family 1, subfamily b, polypeptide 1): chromatin immunoprecipitation assay, inferred by curator [GTRD, TRRUST]; PMID 22442665, 19470599, 29087512, 27924024
- Nqo1 (NAD(P)H dehydrogenase, quinone 1): chromatin immunoprecipitation assay, inferred by curator [GTRD, TRRUST]; PMID 19474220, 27924024, 29087512, 23800876
- Il6 (interleukin 6): inferred by curator [TRRUST]; PMID 21930594, 29087512, 19703987
- E2f2 (E2F transcription factor 2): inferred by curator [TRRUST]; PMID 20573986, 29087512
- Abcc4 (ATP-binding cassette, sub-family C member 4): inferred by curator [TRRUST]; PMID 29087512, 20395535; chromatin immunoprecipitation assay, inferred by curator [GTRD, TRRUST]; inferred by curator [TRRUST]; PMID 29087512, 27924024, 20395535
- Gata4 (GATA binding protein 4): inferred by curator [TRRUST]; PMID 29087512, 22684894
- Cyp19a1 (cytochrome P450, family 19, subfamily a, polypeptide 1): inferred by curator [TRRUST]; PMID 29087512, 16260617
- Vav3 (vav guanine nucleotide exchange factor 3): inferred by curator [TRRUST]; PMID 21115475, 29087512
- Apaf1 (apoptotic peptidase activating factor 1): inferred by curator [TRRUST]; PMID 18524851, 29087512
- Serpinb2 (serine (or cysteine) peptidase inhibitor, clade B, member 2): inferred by curator [TRRUST]; PMID 19822660, 29087512
- Ptgs2 (prostaglandin-endoperoxide synthase 2): inferred by curator [TRRUST]; PMID 29087512, 15213229
- Sim1 (single-minded family bHLH transcription factor 1): inferred by curator [TRRUST]; PMID 14660629, 29087512
- Pla2g4a (phospholipase A2, group IVA (cytosolic, calcium-dependent)): inferred by curator [TRRUST]; PMID 29087512, 19716514
- Gsta1 (glutathione S-transferase, alpha 1 (Ya)): inferred by curator [TRRUST]; PMID 19474220, 29087512
- Ugt1a6a (UDP glucuronosyltransferase 1 family, polypeptide A6A): inferred by curator [TRRUST]; PMID 19474220, 29087512
- Lhb (luteinizing hormone beta): inferred by curator [TRRUST]; PMID 24145128, 29087512
- Cyp1a1 (cytochrome P450, family 1, subfamily a, polypeptide 1): chromatin immunoprecipitation assay, inferred by curator [GTRD, TRRUST]; PMID 15313166, 24639079, 11248424, 27924024, 1317062, 19474220 and 2 more
- Nkx2-5 (NK2 homeobox 5): inferred by curator [TRRUST]; PMID 29087512, 22684894
- Snai2 (snail family zinc finger 2): inferred by curator [TRRUST]; PMID 29087512, 16952353
- Smoc2 (SPARC related modular calcium binding 2): inferred by curator [TRRUST]; PMID 19146932, 29087512
- Il17a (interleukin 17A): inferred by curator [TRRUST]; PMID 29087512, 21266776, 21266768
